Organism: Homo sapiens
Source: Enrichr library Rummagene signatures
Set type: gene sets mined from supplementary tables of open-access papers
Resource: https://rummagene.com/

Labelled up (333):
ABL2, ABTB2, ABTB3, ACBD5, ADH7, ADM, ADPRH, AHCTF1, AKT1, ANGEL2, ANKRD11, ANKRD13C, ANKRD17, ANKRD44, ANKRD52, ANKRD54, APAF1, ARF4, ARF6, ARHGDIA, ARID2, ARID4B, ARL4A, ATE1, ATP1B2,
ATP7A, ATRNL1, AUTS2, AXIN1, B3GNT2, B4GALT6, BAMBI, BBC3, BCL2L11, BICD2, BMI1, BMPR2, BNC1, CAMK2N2, CAMTA2, CAPN7, CARD6, CARHSP1, CBFA2T2, CBX2, CCDC69, CCNI, CDC37L1, CDC42SE2, CDKL4,
CDR2, CEACAM1, CEACAM5, CEACAM6, CEACAM7, CEP170, CETN2, CFAP36, CHCHD3, CHD1, CHRNG, CHSY1, CHUK, CLCN3, COASY, COMMD3, COMMD3-BMI1, CPSF6, CRK, CROT, CTDSP2, CTSA, CTTNBP2NL, CUL3, CYB5B,
DAAM1, DDHD1, DDIT4, DDIT4L, DENND4C, DIDO1, DNAJB14, DNAJC1, DNER, DR1, DRC11, DST, DUSP16, DUSP7, DYNLL2, DYRK3, EBAG9, EDEM1, EFNB2, EFNB3, EIF4E3, EIF4EBP2, EIF5B, ELAVL2, ELF1,
EML4, ENC1, ENY2, EPS8, ERN1, ETAA1, EXTL3, EZH1, FBXL12, FBXO21, FBXW2, FCHSD2, FEM1B, FEM1C, FGF4, FGF7, FOXJ3, FOXK2, FOXO1, FRAT2, FRS2, FUNDC1, FYCO1, FZD4, FZD7,
GALNT2, GCLC, GCNT2, GDAP1, GINS3, GIT2, GLCCI1, GLI3, GLIS3, GNAI1, GNAQ, GNG12, GPT2, GRID2, GRINA, GRK2, GTF2I, HACD3, HEXIM1, HIC1, HIC2, HMGN3, HNRNPR, IFNAR1, IFT81,
IGF2BP3, IL7, IPO11, JAK2, KIF1B, KIF26A, KLF17, KLHDC1, KLHDC2, KLHL8, KPNA6, LDHB, LIMD1, LRBA, LRRC15, LRRFIP1, LTB, MACROD2, MAMDC2, MANEA, MARVELD1, MBD5, MED13, MFAP3, MINPP1,
MLLT3, MMP19, MON1B, MOSMO, MSI2, MTMR3, NCOA2, NECTIN3, NEO1, NFE2L2, NPEPPS, NR2F2, NR6A1, ODF2, OOSP1, PACSIN2, PANX1, PAPOLB, PARD3, PBX3, PCDH1, PDGFRL, PDK1, PHC2, PHF14,
PHF7, PHLDA2, PIGU, PIK3R1, PIK3R3, PKD2L2, PKP4, POU3F1, PPP1R16B, PPP3CB, PRKACA, PRKCD, PRMT2, PRR18, PSG1, PSG3, PSG4, PSG6, PSG7, PSG8, PSG9, PTK2, PTPN9, RAB19, RAB22A,
RAB4A, RAB8B, RABGEF1, RAD17, RAPGEF5, RASA2, RASAL2, RASGEF1B, RBBP6, RBM12, RDX, RHOBTB2, RHOV, RHPN2, RHPN2P1, RIC8B, RIN2, RIPK4, RNF103, RNF19A, ROBO1, ROCK1, RPP25, RRAGC, RREB1,
RSPRY1, RTN2, RUNDC3A, RWDD2A, RYK, SAP30, SAXO6, SCAMP1, SCYL2, SDC1, SEC61A1, SESN1, SESN2, SESN3, SH3KBP1, SIAH2, SKAP2, SLAIN1, SLC10A6, SLC25A33, SLC2A1, SLC2A14, SLC2A3, SLC37A3, SLC43A2,
SMCR8, SNAPC3, SNX13, SOAT1, SOCS7, SOWAHA, SOX21, SP3, SP6, SPIN1, SPZ1, SQLE, ST6GAL1, STARD7, STK10, SUV39H2, SYCP3, SYVN1, TACR3, TAF4, TAF8, TAF9, TBC1D23, TBL1X, TBL1Y,
TCF12, TCL1A, TDRKH, TESK2, TFDP2, TGDS, TGS1, THAP11, TMCC3, TMEM129, TMEM164, TMIGD1, TOB2, TPM3, TUBB, TWF2, UBE2A, UBE2D2, UBE2R2, UBFD1, UBP1, UNC50, USP29, WDR1, WDR70,
YBX2, ZCCHC2, ZDHHC24, ZDHHC6, ZFAND5, ZFP36L2, ZFYVE27, ZMYND11

Gene set: PMC3564263-msb201265-s13.xls-Sall4 Up-HSPA2
Study: PMC3564263
